# developmental and epileptic encephalopathy 117

Organism: Xenopus tropicalis
Source: Alliance of Genome Resources disease annotations
Evidence codes: IEA electronic annotation

A developmental and epileptic encephalopathy that is characterized by global developmental delay, hypotonia, delayed walking or inability to walk, and variably impaired intellectual development with poor or absent speech and that has material basis in heterozygous mutation in the SNAP25 gene on chromosome 20p11.

Associated genes (1):
- snap25 (synaptosome associated protein 25kDa): implicated via orthology, IEA based on SNAP25 (Hsa)

Identifier: DOID:0110683
Synonyms: CMS18; congenital myasthenic syndrome 18; congenital myasthenic syndrome 18 with intellectual disability and ataxia; DEE117
Parent terms: is a autosomal dominant disease; is a physical disorder; is a developmental and epileptic encephalopathy; is a congenital myasthenic syndrome
